Organism: Homo sapiens
Source: Enrichr library ProteomicsDB 2020
Set type: proteins with high abundance in a cell line or tissue by mass spectrometry
Resource: https://www.proteomicsdb.org/

Genes (169):
KDM6A, NACA, TBPL1, HIKESHI, LAMA3, PCDH1, PSMB5, AHDC1, MAPK1, RBM8A, PHF12, MSLN, EVI5, ALB, RPL11, EHBP1L1, CYCS, REST, CSE1L, FABP1, LATS1, CLEC3B, LPIN3, SNX14, TPCN1,
SENP6, C3, RPL18A, VPS29, PLAU, NME1, DSC2, ARPC3, SOD1, GGH, COPS8, CMPK1, BCOR, TNRC18, TXNDC17, RPP14, SPARC, TIMP2, SUMO1, RGL2, CANT1, PARK7, ADAT1, CSTB, PSMG3,
LYZ, FBXO11, TPI1, IGFBP6, TGFB2, TIMP1, AMOT, SERPINE1, ITGB8, ELOC, ZBTB2, PCSK9, PRSS23, RPL12, USP40, HGFAC, PRDX2, FTH1, STC2, GTF2IRD1, MANSC1, SERPINB2, CSPP1, TINAGL1, SREBF2,
KDELR3, TRERF1, CLSTN1, LGALS4, LDHA, GDF15, FBLN2, KLK6, CLEC11A, NCS1, RBX1, PCOLCE, LGALS1, BARD1, ELOB, PLXNA2, EEF1E1, IL18, PPIA, FCER1G, SIK2, TXN, PTS, CST3, DSTN,
ARHGAP39, PRDX1, ADAM10, NDEL1, CASZ1, RARRES2, PPIB, ABHD14B, CDH1, YWHAZ, QPCT, SERPINF1, GGCT, NME2, AP1S2, FABP5, ACP1, CALB2, CFL1, PRAME, PFN1, TBX3, EPC1, PSME3, LCN2,
IGFBP2, AKR1B10, NAA50, TFG, MTHFSD, DYNLT1, CNRIP1, POLI, TNRC6C, TALDO1, YWHAG, RAC1, LGALS3, CTSA, IGFBP4, SRI, PHF21A, GNPNAT1, STARD13, ADISSP, TWF1, RPS16, PSMB6, PPIL3, CDH2,
LARP6, LMTK2, TTC21B, FAAP100, SERPINB1, TBCA, GOT1, LYST, ITPA, AGRN, ANP32B, GINS1, COL6A1, ARPC4, LGALS3BP, PSMB2, CBFA2T2, PSMB4, AP4S1

Gene list: Mixed PDB:200045 gcpool sdsfrac rep2
